Organism: Sus scrofa
Source: Gene Ontology annotations
Aspect: biological process
Evidence codes: IEA electronic annotation

Genes annotated directly (1):
- VPS4B (vacuolar protein sorting 4 homolog B): involved in, IEA

GO term: ESCRT III complex disassembly
The disaggregation of an ESCRT III complex into its constituent components.
Identifier: GO:1904903
Parent terms: is a ESCRT complex disassembly
